Disease: CLCN4-related X-linked intellectual disability syndrome
Species: Homo sapiens
Database: Orphanet rare diseases and associated genes
Description: A rare X-linked syndromic intellectual disability characterized by intellectual disability of variable degree, behavioral anomalies (including autism, mood disorders, obsessive-compulsive behavior, and hetero- and auto-aggression), and epilepsy. Progressive neurological symptoms like movement disorders and spasticity, as well as subtle dysmorphic features have also been reported. Heterozygous females may be as severely affected as males.
Identifier: ORPHA:485350
Parent terms: is a Neurological channelopathy of the central nervous system due to a genetic chloride channel defect; is a Rare syndromic intellectual disability without multiple congenital anomalies/dysmorphic syndrome

Associated genes (1):
- CLCN4 (Cl-/H+ antiporter 4): disease-causing germline mutation(s), PMID:27550844
